# NONMMUG001911

Organism: Mus musculus
Source: miEAA, NPInter mature

microRNAs (7):
mmu-miR-185-5p mmu-miR-1907 mmu-miR-195a-5p mmu-miR-3473a mmu-miR-503-5p mmu-miR-6386 mmu-miR-882
